Set: SW837
Species: Homo sapiens
Database: Enrichr library DepMap CRISPR GeneDependency CellLines 2023
Set type: genes whose CRISPR knockout reduces the fitness of a cancer cell line
Resource: https://depmap.org/

Genes (299):
AAAS, ABHD17A, ACACA, ADAT3, AHCYL1, AIFM1, AKR1B15, ALDOC, AP1B1, AQP7, ARF1, ASCC3, ASF1B, ATXN10, ATXN7L3, BCAR1, BET1, BLM, BMPR1A, BMPR2, BRAT1, BRCA1, BRPF1, BTAF1, C18ORF21,
C1D, C1orf122, C9orf78, CA5A, CAB39, CABIN1, CAD, CCDC12, CD177, CEND1, CEP55, CHMP1A, CHTF8, CIT, CNOT2, COASY, COX6C, CPAP, CRAMP1, CRIPT, CSNK2A3, CTAGE9, CTDNEP1, CTNNB1, CWC25,
CXADR, CXXC1, DAZAP1, DCAF4, DDRGK1, DHX30, DLST, DNAJC19, DOT1L, DPY30, DRAP1, DROSHA, EAF1, EGFR, EIF1AY, EIF4H, EIF5B, ELOF1, EMC1, EMC4, ERBB2, EXOC7, FAM50A, FANCM, FCGR1A,
FOSL1, FPGS, FRG2C, GART, GGT1, GMNN, GOLGA6L6, GOLGA8N, GOLGA8R, GON4L, GPATCH1, GRAP, GRHL2, GSDMA, HAPSTR1, HEATR3, HEXIM1, HNF1B, ICE2, IFITM2, IGF1R, IKBKG, IMPDH2, INS, INTS13,
INTS14, INTS15, INTS4, IPPK, IRS1, ITGB5, ITPK1, ITPKA, JUNB, JUP, KAT2A, KIF14, KLF5, KMT2A, KRABD5, KRAS, KRT8, KRTAP10-1, KRTAP10-9, KRTAP17-1, KRTAP21-1, KRTAP5-3, LCE1F, LCE2C, LEMD2,
LENG1, LENG8, LGALS9B, LRRC37A2, LRRC37B, LSM12, LST1, MAEA, MAP1LC3B, MCMBP, MEAF6, MED10, MED16, MED19, MED23, MED24, MED25, MED7, MEN1, MIB1, MIMS1, MIOS, MMGT1, MPPE1, MRPS25,
MRPS27, MRPS35, MSL1, MTHFD1, MXRA7, MYBL2, MYRF, NABP2, NAMPT, NASP, NCKAP1, NDE1, NDUFA13, NDUFB1, NFYA, NME2, NPEPPS, NSRP1, NUP35, NUP58, OR4C46, OR6C6, ORC3, OST4, PARS2,
PFAS, PGM3, PHF12, PIK3CA, PLEKHM1, PNISR, POLR1D, POLR1G, POLR3D, POM121, PPARGC1B, PPP6C, PRAMEF18, PRAMEF20, PRB4, PRCC, PRRC2A, PSMG1, PTBP1, PTTG1, RAB10, RAB7A, RAF1, RAPGEFL1, RBM10,
RBM12, RBM15, RBM18, RCC1L, REV3L, RFC1, RFK, RNASEK, RNF168, RNF40, RPL13A, RPL15, RPL21, RPL23A, RPL35A, RPL6, RPL7L1, RPS10, RPS2, RPSA, RRN3, RRP36, RSRC2, SAMD4B, SCG5,
SETD2, SFTA2, SHLD1, SLC39A10, SLC4A7, SMAD6, SMARCA4, SMG1, SMIM3, SNRNP48, SNRPD3, SP1, SPAG5, SPRR1B, SPRR2F, SSBP3, STX4, STXBP3, SULT1A1, TADA2B, TADA3, TAF13, TAF6L, TBL1XR1, TCERG1,
TCF7L2, TEFM, TFAP4, TIPARP, TIPRL, TKT, TM2D1, TM2D2, TMSB10, TMX2, TNPO1, TOR2A, TOX4, TPRKB, TRAF7, TRAPPC2L, TRNAU1AP, TSC2, TWF1, TYRO3, UBA5, UBC, UBE2V1, UBE2Z, UFC1,
UMPS, USB1, USE1, USP18, UTP14A, VPS16, VPS4A, VPS52, VPS53, VTI1B, WASF2, WDR26, WDR36, WDR70, WDR73, YAP1, YEATS2, YPEL1, YTHDF2, YWHAZ, ZBTB7A, ZC3H13, ZC3H4, ZNHIT1
